Organism: Homo sapiens
Source: ChEA3 tissue library, fibroblast
Content: genes co-expressed with the factor in samples of this tissue

Co-expressed genes (300):
HELB, ZNF844, ZBTB37, SMAD2, HAPSTR1, ZNF451, KCNB1, NOPCHAP1, SMG1P1, ZNF562, IRGQ, ETF1P2, SFT2D2, KIAA1328, FTO, IKZF3, AGO3, LRIG2, RGPD5, TOR1AIP2, CCDC125, INTU, PHC3, GYG2P1, ASB3,
MIPOL1, TMEM45A, ADAMTSL3, BLOC1S6, WDPCP, EYS, MYLK3, FRK, ORC4, MORC4, KLRD1, NIBAN3, LRRC57, GPATCH2L, ACOT11, CCDC122, RPS6KA5, SERPINA10, RC3H1, MGA, NEDD4, ZNF675, FAM241A, ZNF8, RP11-153M7.3,
FAM221A, RBM15, C2orf81, MBD5, VCPIP1, FAM228B, KPNA5, TBC1D8B, PCDHA4, POMK, MPV17L, TIGD1, HYCC2, SRGAP3, ZNF431, ZNF793, C15orf40, NOL9, CFAP69, FNIP1, CYSLTR1, FSIP2, TMEM212, ZNF850, KANSL1,
PPP1R15B, GLIPR1L2, ATP10B, SCAND2P, WHAMMP3, XKR9, PARP15, RP11-307A17.2, RRN3P1, ASTN2, ZNF460, RP5-1000K24.2, TMEM182, ZNF264, VMP1, CYP1A2, TAF8, ATP9B, ZCCHC8, GGT6, L2HGDH, PGM5P2, PRRG4, SULT1B1, FRRS1L,
ZNF519, ZNF841, LCOR, ZNF665, ZNF91, C4orf36, SLFN12L, CFAP54, TRIM52, OPHN1, KIR3DX1, LILRA2, RPAP2, CNKSR3, EEF1A1P25, TBL1XR1, SMG1, ZNF283, SACK1F, ZNF417, PDE6A, DST, SLC60A2, AGXT, NAA25,
SRSF6, CCL22, ZNF674, EPB41L4A, KYNU, C4BPB, REL, AAK1, METTL21A, ZFP14, ASB11, FAM227A, ZNF776, CCDC30, BRWD1, AC017081.1, AC017081.3, SMG1P3, SPN, TCF23, ATAD2B, ZNF587, RBM39, HELZ, UNC80,
ZNF207, SRSF3, DPY19L2P2, TPH2, YAF2, KMT2C, ZNF486, MCF2L2, DOCK5, TAOK1, ZNF789, ATCAY, NAPG, TRA2B, ZNF814, ZNF345, AFG2A, RASSF6, LDHAL6CP, ZNF471, YWHAQP5, TET2, CCDC144A, ERVW-1, CACNG8,
NLRP12, NCMAP, DCAF16, BAZ2B, MED13, CFAP97D1, BCLAF1, HTN1, ZBTB8B, STAC2, METTL2B, DNM1P51, N4BP2L2, HAMP, GOSR1, ZNF714, ADGRG2, RP11-270M14.1, ZNF670-ZNF695, DGKB, RNF125, CYP3A5, ASH1L, GTPBP10, DBT,
ZFX, AC156455.2, ZC3H11D, SPATA6L, PCDHGA8, AL023806.1, ODF2L, HERC2P5, GAPDHP74, RP11-9J18.1, CSNK1A1, HERC2P8, PARGP1, SPECC1L-ADORA2A, DNAAF1, INO80D, FRYL, ZNF445, RLIM, CTC-281F24.3, EXOSC6, BIRC6, ZC3H6, MDM4, PRR19,
CHD2, ZNF594, MPHOSPH9, ACOXL, TBC1D32, PPP6R3, RP11-58E21.1, ACBD7, SCAI, RP11-586D19.1, ZBTB3, ZBTB43, DRC8, ACSM2A, CEACAM22P, CLN5, SSBP2, ZNF556, FRMPD1, EAF1, HERC2P9, ZNF506, CR1, TRAPPC2, CA5A,
PDE12, AC004813.1, NOS1, RP11-209M4.1, SH2D3A, ZNF557, ORC6, GP2, ARHGAP42P5, RP11-809N15.3, RAB21, CYB5R4, TSLIG3C, ZNF713, TNRC6B, AC016712.1, ZNF121, NAV3, PRELID3B, SEC14L4, PTEN, ZNF292, RP11-10O17.1, STK33, NAIP,
VSIG1, FBXW7, CTD-2554C21.2, PSPN, C6orf62, ZNF440, COX18, SLF2, ACAP1, NOTO, ALG11, CDC20B, CLEC7A, MTRFR, FAM153B, ZNF724, MGAT4C, RDH16, RGPD8, CHST6, TMEM192, MAST1, ATM, SPDYE16, CENPC

Transcription factor: ZNF543 (zinc finger protein 543)
